PAK6
Homo sapiens, Harmonizome dataset PhosphoSitePlus Substrates of Kinases

p21 protein (Cdc42/Rac)-activated kinase 6. This gene encodes a member of a family of p21-stimulated serine/threonine protein kinases, which contain an amino-terminal Cdc42/Rac interactive binding (CRIB) domain and a carboxyl-terminal kinase domain. These kinases function in a number of cellular processes, including cytoskeleton rearrangement, apoptosis, and the mitogen-activated protein (MAP) kinase signaling pathway. The protein encoded by this gene interacts with androgen receptor (AR) and translocates to the nucleus, where it is involved in transcriptional regulation. Changes in expression of this gene have been linked to prostate cancer. Alternative splicing results in multiple transcript variants. [provided by RefSeq, Mar 2013] (NCBI Entrez Gene Database, 56924)

Link: http://www.ncbi.nlm.nih.gov/gene/56924
Set type: kinase
Association: substrate-kinase associations from low-throughput or high-throughput phosphoproteomics data
Measurement: association by data aggregation

Genes (4):
- LIMK1 (LIM domain kinase 1)
- MDM2 (MDM2 proto-oncogene)
- PACSIN1 (protein kinase C and casein kinase substrate in neurons 1)
- AR (androgen receptor)
